# Ischemic Heart Disease

Organism: Homo sapiens
Source: miEAA, HMDD precursor

microRNAs (16):
hsa-let-7g, hsa-mir-122, hsa-mir-139, hsa-mir-141, hsa-mir-142, hsa-mir-144, hsa-mir-146a, hsa-mir-18a, hsa-mir-208a, hsa-mir-21, hsa-mir-320a, hsa-mir-34a, hsa-mir-377, hsa-mir-451a, hsa-mir-483, hsa-mir-874
